encephalitis
Drosophila melanogaster, Alliance of Genome Resources disease annotations

A brain disease that is characterized as an acute inflammation of the brain with flu-like symptoms.

Identifier: DOID:9588
Synonyms: brain inflammation; Rasmussen's Syndrome; Rasmussen encephalitis; Rasmussen syndrome
Parent terms: is a Inflammation; is a brain disease
Child terms with annotated genes: Infectious Encephalitis (10)
Evidence codes: IEA electronic annotation

Associated genes (5):
- cact (cactus): marker via orthology, IEA based on Nfkbia (Rno)
- CG12343 (uncharacterized protein): marker via orthology, IEA based on Syf2 (Rno)
- CG8197 (uncharacterized protein): implicated via orthology, IEA based on RNH1 (Hsa)
- Dif (Dorsal-related immunity factor): implicated via orthology, IEA based on Rela (Rno)
- dl (dorsal): implicated via orthology, IEA based on Rela (Rno)

Further genes annotated to more specific terms (10):
Gnf1 Ance-2 Ance-4 Acer Traf-like Ance Atg6 E2f1 Ance-3 Ance-5
